Hist1h2ac
Mus musculus, miEAA, miRTarBase mature

microRNAs (7):
- mmu-miR-10a-5p
- mmu-miR-10b-5p
- mmu-miR-3082-5p
- mmu-miR-3104-5p
- mmu-miR-3108-5p
- mmu-miR-339-5p
- mmu-miR-706
